ENKD1 (Homo sapiens): relations recorded in curated interaction databases

ENKD1 interacts with ABI1 (IntAct/BioGRID) [PMID 32296183]; ABI2 (IntAct/BioGRID) [PMID 32296183]; ACE2 (BioGRID) [PMID 37499664]; ACOT7 (IntAct/BioGRID) [PMID 32296183]; ACTMAP (IntAct/BioGRID) [PMID 32296183]; AKAP8L (IntAct/BioGRID) [PMID 32296183]; ANKRD23 (IntAct/BioGRID) [PMID 32296183]; ANKRD49 (IntAct/BioGRID) [PMID 32296183]; APEX1 (BioGRID) [PMID 28986522]; APP (BioGRID) [PMID 21832049]; ARMC5 (IntAct/BioGRID) [PMID 32296183]; ARSA (IntAct) [PMID 32296183]; ASB3 (IntAct/BioGRID) [PMID 32296183]; AVPI1 (IntAct/BioGRID) [PMID 32296183]; BANP (IntAct/BioGRID) [PMID 32296183]; BCAS2 (IntAct/BioGRID) [PMID 32296183]; BCAS4 (IntAct/BioGRID) [PMID 32296183]; BCAT1 (BioGRID) [PMID 32296183]; BEGAIN (IntAct/BioGRID/HPRD) [PMID 16189514, 32296183]; BEX3 (IntAct/BioGRID) [PMID 32296183]; BLZF1 (IntAct/BioGRID) [PMID 32296183]; BRAT1 (IntAct/BioGRID) [PMID 32296183]; BRPF3 (BioGRID) [PMID 31753913]; C18orf54 (IntAct/BioGRID) [PMID 32296183]; C1orf105 (IntAct/BioGRID) [PMID 32296183].
ENKD1 interacts with CALCOCO1 (IntAct/BioGRID) [PMID 32296183]; CALCOCO2 (IntAct/BioGRID/HPRD) [PMID 16189514, 32296183]; CBY1 (IntAct/BioGRID) [PMID 32296183]; CBY2 (IntAct/BioGRID) [PMID 25416956, 32296183]; CCDC102B (IntAct/BioGRID) [PMID 25416956, 32296183]; CCDC13 (IntAct/BioGRID) [PMID 32296183]; CCDC136 (IntAct/BioGRID) [PMID 25416956, 32296183]; CCDC28B (IntAct/BioGRID) [PMID 32296183]; CCDC85B (IntAct/BioGRID/HPRD) [PMID 16189514]; CDCA4 (IntAct/BioGRID) [PMID 32296183]; CDPF1 (IntAct/BioGRID) [PMID 32296183]; CDR2 (IntAct/BioGRID) [PMID 25416956, 32296183]; CDSN (BioGRID) [PMID 32296183]; CEP55 (IntAct/BioGRID) [PMID 32296183]; CEP70 (IntAct/BioGRID/HPRD) [PMID 16189514, 25416956]; CHCHD3 (IntAct/BioGRID) [PMID 32296183]; CHIC2 (IntAct) [PMID 32296183]; CHRDL2 (IntAct/BioGRID) [PMID 32296183]; COA7 (IntAct/BioGRID) [PMID 32296183]; CTBP2 (IntAct/BioGRID) [PMID 32296183]; CYSRT1 (IntAct/BioGRID) [PMID 32296183]; DGCR6 (BioGRID) [PMID 24722188]; DVL2 (IntAct/BioGRID/HPRD) [PMID 16189514]; DVL3 (IntAct/BioGRID) [PMID 10688190, 19447967]; DYDC1 (IntAct/BioGRID) [PMID 32296183].
ENKD1 interacts with ECM1 (IntAct/BioGRID) [PMID 32296183]; EEIG1 (IntAct/BioGRID) [PMID 25416956]; EFHC2 (IntAct/BioGRID) [PMID 32296183]; EGLN3 (IntAct/BioGRID) [PMID 26972000]; EHMT2 (IntAct) [PMID 10688190, 19447967]; EIF4G1 (IntAct/BioGRID) [PMID 32296183]; EMG1 (HPRD) [PMID 16189514]; EYA2 (IntAct/BioGRID) [PMID 32296183]; EZHIP (IntAct/BioGRID) [PMID 32296183]; FAM228A (IntAct/BioGRID) [PMID 32296183]; FAM90A1 (IntAct/BioGRID) [PMID 32296183]; FCHSD2 (IntAct/BioGRID) [PMID 32296183]; FKBP6 (IntAct/BioGRID) [PMID 32296183]; FOS (IntAct/BioGRID) [PMID 32296183]; FOSB (IntAct/BioGRID) [PMID 32296183]; FSBP (IntAct/BioGRID) [PMID 25416956]; FSD2 (IntAct/BioGRID) [PMID 32296183]; GADD45G (IntAct/BioGRID) [PMID 32296183]; GADD45GIP1 (IntAct/BioGRID) [PMID 32296183]; GET4 (IntAct/BioGRID) [PMID 32296183]; GFAP (IntAct/BioGRID) [PMID 32296183]; GIGYF1 (IntAct/BioGRID) [PMID 32296183]; GOLGA2 (IntAct/BioGRID) [PMID 32296183]; GOLGA6A (IntAct/BioGRID) [PMID 32296183]; GOLGA6L9 (IntAct/BioGRID) [PMID 32296183].
ENKD1 interacts with GPRASP3 (IntAct/BioGRID) [PMID 32296183]; GRHL3 (IntAct/BioGRID) [PMID 32296183]; GRIPAP1 (IntAct/BioGRID) [PMID 32296183]; HMBOX1 (IntAct/BioGRID) [PMID 32296183]; HMGXB4 (IntAct) [PMID 32296183]; HNRNPH1 (IntAct/BioGRID) [PMID 32296183]; HOMEZ (BioGRID) [PMID 32296183]; HOOK2 (IntAct/BioGRID) [PMID 32296183]; HOXA1 (IntAct/BioGRID) [PMID 32296183]; HSF2BP (IntAct/BioGRID) [PMID 32296183]; HSPB2 (IntAct/BioGRID) [PMID 32296183]; HSPB2-C11orf52 (BioGRID) [PMID 32296183]; HYOU1 (IntAct/BioGRID) [PMID 30021884]; ID2 (IntAct/BioGRID) [PMID 32296183]; IGF1 (IntAct/BioGRID) [PMID 32296183]; IGFBP6 (IntAct/BioGRID) [PMID 32296183]; IKBKG (IntAct/BioGRID) [PMID 32296183]; IKZF3 (IntAct/BioGRID) [PMID 32296183]; JAKMIP1 (IntAct/BioGRID) [PMID 32296183]; KIAA1328 (IntAct) [PMID 32296183]; KIFC3 (IntAct/BioGRID) [PMID 32296183]; KLHL20 (BioGRID) [PMID 32296183]; KLHL26 (IntAct/BioGRID) [PMID 32296183]; KRT14 (IntAct/BioGRID) [PMID 32296183]; KRT15 (IntAct/BioGRID) [PMID 32296183].
ENKD1 interacts with KRT31 (IntAct/BioGRID) [PMID 32296183]; KRT35 (IntAct/BioGRID) [PMID 32296183]; KRT40 (IntAct/BioGRID) [PMID 32296183]; KRTAP10-5 (IntAct/BioGRID) [PMID 25416956]; KRTAP10-8 (IntAct/BioGRID) [PMID 32296183]; KRTAP11-1 (IntAct/BioGRID) [PMID 32296183]; KRTAP12-1 (IntAct/BioGRID) [PMID 32296183]; KRTAP13-2 (IntAct/BioGRID) [PMID 32296183]; KRTAP19-1 (IntAct/BioGRID) [PMID 32296183]; KRTAP19-5 (IntAct/BioGRID) [PMID 32296183]; KRTAP19-6 (IntAct/BioGRID) [PMID 32296183]; KRTAP4-11 (IntAct/BioGRID) [PMID 32296183]; KRTAP5-9 (IntAct/BioGRID) [PMID 32296183]; KRTAP6-2 (IntAct/BioGRID) [PMID 32296183]; LDOC1 (IntAct/BioGRID) [PMID 32296183]; LHX3 (IntAct/BioGRID) [PMID 32296183]; LIN7B (IntAct/BioGRID) [PMID 32296183]; LMO2 (IntAct/BioGRID) [PMID 32296183]; LRRC61 (IntAct/BioGRID) [PMID 32296183]; LURAP1 (IntAct) [PMID 32296183]; LZTS1 (IntAct/BioGRID) [PMID 32296183]; MAPK9 (IntAct/BioGRID) [PMID 32296183]; MATN4 (IntAct/BioGRID) [PMID 32296183]; MDFI (IntAct/BioGRID/HPRD) [PMID 10688190, 16189514, 19447967, 25416956, 32296183]; MEIS3 (IntAct/BioGRID) [PMID 32296183].
ENKD1 interacts with MESD (IntAct/BioGRID) [PMID 32296183]; METTL27 (IntAct/BioGRID) [PMID 32296183]; MID2 (IntAct/BioGRID) [PMID 30886144, 32296183]; MIF4GD (IntAct/BioGRID) [PMID 32296183]; MIPOL1 (IntAct/BioGRID) [PMID 25416956, 32296183]; MISP (IntAct/BioGRID) [PMID 32296183]; MKRN3 (IntAct/BioGRID) [PMID 21516116, 25416956]; MLH1 (IntAct/BioGRID) [PMID 32296183]; MORN3 (IntAct/BioGRID) [PMID 32296183]; MORN5 (IntAct/BioGRID) [PMID 32296183]; MRNIP (IntAct/BioGRID) [PMID 32296183]; MRPL28 (IntAct/BioGRID) [PMID 32296183]; MRPL38 (IntAct/BioGRID) [PMID 32296183]; MTUS2 (IntAct/BioGRID) [PMID 30886144, 32296183]; MYF5 (IntAct/BioGRID) [PMID 32296183]; MYOZ3 (IntAct/BioGRID) [PMID 32296183]; N4BP3 (IntAct/BioGRID) [PMID 32296183]; NAB2 (IntAct/BioGRID) [PMID 32296183]; NBPF22P (BioGRID) [PMID 25416956]; NBPF6 (BioGRID) [PMID 32296183]; NCKIPSD (IntAct/BioGRID) [PMID 32296183]; NDUFB7 (IntAct/BioGRID) [PMID 32296183]; NEFL (BioGRID) [PMID 25416956]; NFKBIA (IntAct/BioGRID) [PMID 32296183]; NHLRC4 (IntAct/BioGRID) [PMID 32296183].
ENKD1 interacts with NUTM1 (BioGRID) [PMID 32296183]; OOEP (IntAct/BioGRID) [PMID 32296183]; PAK5 (IntAct/BioGRID) [PMID 32296183]; PARVA (IntAct) [PMID 32296183]; PDLIM7 (IntAct/BioGRID) [PMID 16189514, 32296183]; PDZD4 (IntAct/BioGRID) [PMID 32296183]; PHC2 (IntAct/BioGRID) [PMID 21516116, 25416956]; PIBF1 (BioGRID) [PMID 32296183]; PICK1 (IntAct/BioGRID) [PMID 32296183]; PIH1D2 (IntAct) [PMID 32296183]; PIK3R3 (IntAct/BioGRID) [PMID 32296183]; PKNOX2 (IntAct/BioGRID) [PMID 32296183]; PLSCR1 (IntAct/BioGRID/HPRD) [PMID 16189514]; PNMA1 (IntAct/BioGRID) [PMID 25416956]; PNMA2 (IntAct/BioGRID) [PMID 21516116, 25416956, 32296183, 33961781]; POLR3C (IntAct/BioGRID) [PMID 32296183]; PPP1CC (IntAct/BioGRID) [PMID 21382349]; PPP2R3C (IntAct/BioGRID) [PMID 32296183]; PRDM14 (IntAct/BioGRID) [PMID 32296183]; PRDM6 (IntAct/BioGRID) [PMID 32296183]; PTBP3 (IntAct) [PMID 22575643]; RAD54B (BioGRID) [PMID 25416956]; RBCK1 (IntAct/BioGRID) [PMID 32296183]; RBM11 (IntAct/BioGRID) [PMID 32296183]; RBPMS (IntAct/BioGRID/HPRD) [PMID 16189514].
ENKD1 interacts with RCN1 (IntAct/BioGRID) [PMID 32296183]; RUBCN (IntAct/BioGRID) [PMID 32296183]; RUNDC3A (IntAct/BioGRID) [PMID 32296183]; S100A2 (BioGRID) [PMID 33961781]; S100P (BioGRID) [PMID 33961781]; SERTAD3 (IntAct) [PMID 32296183]; SLC15A2 (IntAct/BioGRID) [PMID 32296183]; SMYD3 (IntAct) [PMID 32296183]; SNRNP48 (IntAct/BioGRID) [PMID 32296183]; SORBS3 (IntAct/BioGRID) [PMID 32296183]; SPAG5 (IntAct/BioGRID) [PMID 21516116]; SPATA46 (IntAct) [PMID 32296183]; SPDEF (IntAct/BioGRID) [PMID 32296183]; SPOCK2 (IntAct) [PMID 32296183]; SPSB3 (IntAct/BioGRID) [PMID 25416956, 32296183]; SRGAP3 (BioGRID) [PMID 32296183]; SSC4D (BioGRID) [PMID 32296183]; STAC3 (IntAct/BioGRID) [PMID 21516116, 32296183]; STMN3 (IntAct) [PMID 32296183]; STXBP4 (BioGRID) [PMID 32296183]; SUV39H1 (IntAct/BioGRID) [PMID 28514442, 33961781]; TENT5B (IntAct/BioGRID) [PMID 32296183]; TNFRSF1B (BioGRID) [PMID 33961781]; TNNI1 (IntAct/BioGRID) [PMID 32296183]; TNS2 (IntAct/BioGRID) [PMID 32296183].
ENKD1 interacts with TOX2 (IntAct/BioGRID) [PMID 32296183]; TRAF1 (IntAct/BioGRID) [PMID 32296183]; TRAF2 (IntAct/BioGRID/HPRD) [PMID 16189514, 25416956, 32296183]; TRAK1 (BioGRID) [PMID 32296183]; TRGV7 (BioGRID) [PMID 19447967]; TRIM23 (IntAct/BioGRID) [PMID 32296183]; TRIM27 (IntAct/BioGRID) [PMID 32296183]; TRIM35 (IntAct/BioGRID) [PMID 32296183]; TRIM54 (IntAct/BioGRID) [PMID 25416956, 32296183]; TSC1 (IntAct/BioGRID) [PMID 32296183]; TSC22D4 (IntAct/BioGRID/HPRD) [PMID 16189514]; TSEN15 (IntAct/BioGRID) [PMID 32296183]; TTC23 (IntAct) [PMID 32296183]; UBXN11 (IntAct/BioGRID) [PMID 21516116, 25416956, 32296183]; USH1C (IntAct/BioGRID) [PMID 32296183]; USH1G (IntAct/BioGRID) [PMID 32296183]; USHBP1 (IntAct/BioGRID) [PMID 32296183]; USP20 (BioGRID) [PMID 32296183]; VBP1 (IntAct/BioGRID) [PMID 32296183]; VPS37B (IntAct/BioGRID) [PMID 32296183]; VWC2 (IntAct/BioGRID) [PMID 32296183]; WDR62 (IntAct/BioGRID) [PMID 26496610, 32296183]; WWOX (IntAct/BioGRID) [PMID 32296183]; XPO1 (BioGRID) [PMID 26673895]; YWHAE (IntAct/BioGRID) [PMID 20936779, 36931259].
ENKD1 interacts with YWHAG (IntAct/BioGRID) [PMID 36931259]; YWHAH (IntAct/BioGRID) [PMID 36931259]; YWHAQ (IntAct/BioGRID) [PMID 36931259]; ZBTB14 (IntAct/BioGRID) [PMID 25416956]; ZC2HC1C (IntAct/BioGRID) [PMID 32296183]; ZFP90 (IntAct/BioGRID) [PMID 32296183]; ZNF143 (IntAct/BioGRID) [PMID 32296183]; ZNF426 (IntAct/BioGRID) [PMID 32296183]; ZNF436 (IntAct) [PMID 32296183]; ZNF511 (IntAct/BioGRID) [PMID 32296183]; ZNF581 (IntAct/BioGRID) [PMID 32296183]; ZNF76 (IntAct/BioGRID) [PMID 32296183]; ZNF774 (IntAct) [PMID 32296183]; ZRANB1 (IntAct/BioGRID) [PMID 32296183].